Organism: Mus musculus
Source: miEAA, miRWalk GO mature

microRNAs (3):
- mmu-let-7b-5p
- mmu-miR-340-5p
- mmu-miR-7b-5p

microRNA set: GO0015016 heparan sulfate glucosamine n sulfotransferase activity
